# ZNF80 (zinc finger protein 80)

Organism: Homo sapiens
Source: ChEA3 tissue library, other lower GI
Content: genes co-expressed with the factor in samples of this tissue

Co-expressed genes (300):
RP11-113D6.10, NANOS1, AKAP17BP, INCA1, CCDC200, PTGDR2, AGAP6, BCRP2, FAM86HP, GTF2IP20, TMEM102, FAM27E3, PZP2P, RASGEF1B, RP3-449O17.1, TSTD3P, AGAP7P, NKAPP1, SMG1P7, CHST4, RP1-37E16.12, AC093642.5, GRIP2, RP11-113C12.4, RSU1P2,
OR7E38P, LEMD1, LILRA4, CCDC180, PDXDC2P, H3C15, H3C14, ZNRF2P2, SLC25A51, UBE2Q2P2, OR51F4P, GTF2IP12, EEF1DP1, TINCR, IGHEP1, LSP1P3, RBMY2CP, RBMY2DP, RP11-381O7.3, GS1-114I9.3, DUXAP7, TNFRSF10A, C6orf47, CDK3, RRN3P3,
RBMY2AP, TMEM191C, DPPA2P4, KRT86, DCST1, CLUHP3, LA16C-60G3.6, AP000347.4, HERC2P4, RP11-245G13.1, RP11-775A1.2, SMCO4, OR2U1P, OR8A2P, NUTF2P8, SYNJ2BP-COX16, THTPA, SLC16A6P1, RP11-74M13.6, PLGLA, LAT, C14orf93, NAA60, GNB5, C3orf86P,
KRT128P, OAZ3, AF213884.1, CLDN34, OR4B2P, IFITM4P, PUDPP2, RP11-955H22.2, OR13Z2P, BMS1P4, ALDH3B1, RP11-1396O13.13, GPR158, OR5BR1P, B3GALT1, RP11-425L10.1, RP11-132E11.3, RP11-72J9.1, RP13-33H18.1, TMEM139, MBLAC1, RP11-33B1.1, RP11-368M16.7, ZC3H10, RP11-274B21.13,
TRAV28, SLC22A4, AC016700.4, RP11-343C2.7, BRI3BP, OR5H14, TPTE2P5, RP11-529I21.2, LMNTD1, RP1-81D8.6, CHFR, PHKG1P1, OR1P1, MANEAL, GPHB5, SERPINA15P, UCHL3, OR7H2P, RP11-74C1.2, RP1-34B20.21, CTD-2384B9.1, PHF24, PHKG2, KRTAP5-2, ZCCHC18,
IGHVII-44-2, LY6L, RP11-392E22.9, RP11-574K11.31, TRIM17, RP11-294C11.1, ZNF586, AC006133.7, RPL23AP87, RP11-6B6.3, LA16C-306E5.2, RP11-104G3.2, Z97634.3, RP11-34H11.3, OR5H3P, GLUD1P2, IL9RP3, ZBTB45P1, IDI2, DISP2, IDSP1, CPT2, FAM238A, RP11-146D12.6, RP11-327I22.3,
RP11-72I2.1, NUPR2, TMED6, CSNK1A1P3, RP11-236F9.2, ARSLP1, RP11-395A23.1, TMEM231, GS1-259H13.13, NME2P1, MON1B, OR8B1P, SVIL2P, CTD-2134P3.2, ANKRD20A3P, GPR61, TRGV5, FAM74A3, RP11-552E4.3, CATSPER2P1, OR6M3P, AC007272.3, RP11-574E24.3, MISFA, RP11-12A20.11,
CTC-479C5.6, SLC25A24P2, TMED7-TICAM2, RBMY2BP, RP1-172N19.1, MRPL35P3, OR10Y1P, AC005838.2, PAGE5, PFN1P9, TRBV11-3, RP11-345F18.1, CTB-79E8.3, AC114737.3, PGAM2, TMEM256P1, TRBV11-1, GLUD1P6, RP11-495P10.9, FAM197Y3, SLC6A21P, ANTXRL, PPP1R2P1, HMGN2P27, HCG22,
RPL23AP51, RBMY2TP, BMS1P21, HNRNPA1P7, NBPF5P, FAM184B, GS1-600G8.4, TMEM191A, RP11-1223D19.2, ATXN3L, LRRC77P, FAM187B2P, AC073135.8, CICP6, CCDC179, RP13-726E6.2, SLC25A24P1, AC007228.8, AKR1C8, AC096579.13, HMGN2P20, RP5-1059H15.1, CCDC175, RP11-1281K21.2, SNX18P26,
LILRP2, RP11-15B24.3, CTD-2012B7.1, HMGN2P35, CEACAM20, AC007389.1, KRT18P7, ENPP7P7, PDZK1P1, VENTXP6, RP11-986G18.3, RP11-1221G12.2, RP11-464D20.2, ANTXRLP1, ENPP7P3, TRBV27, RP11-454P7.3, RP11-605P22.1, ST3GAL1P1, RP11-402G3.5, BP-2171C21.2, CTD-2547E10.6, RP11-586K12.13, HSFY2, UOX,
RP11-433C9.3, CYP4F23P, RP11-536C10.20, RP11-440I14.4, MBL1P, SULT1A3, AC025263.3, RP11-343C2.9, RP11-84A14.6, PDXDC1, RP11-727A23.8, RPSAP9, XX-FW81066F1.2, CH17-478G19.2, RP11-481L19.3, RP11-403I13.4, MRPS6P2, BTG1P1, TMEM247, BMS1P7, RP11-23J9.6, PAGE2B, RP11-481L19.2, SLC68A1, ABHD11,
TRGV3, RP5-937E21.8, MOXD2P, WASHC2EP, RP11-98L12.2, LGALS9B, CPLX3, RP11-131M6.1, KRT89P, RP11-763B22.3, RAB40AL, UBE2L2, RP11-96C23.11, TRGV1, RP11-214K3.25, CTXN2, PFN1P3, RP11-403I13.9, PFN1P4, PTMAP4, SNX18P2, BMS1P1, API5P2, HMGN2P47, TRGV4
